Organism: Homo sapiens
Source: ChIP-Atlas target genes
Method: ChIP-seq peaks within 1 kb of the transcription start site, averaged over public experiments; at most 1,000 genes are listed

Genes ranked by mean peak score (964):
NPAS4, XKR7, MTRNR2L2, IQSEC3, HTR5A, MTRNR2L8, RAB37, CELSR3, RANBP3, CPLX2, GLRA1, BARHL1, L1CAM, CHGB, EPHA10, MAPK8IP2, ANKRD36, CDIP1, PMS2, AIMP2, RBM28, H4C12, LEMD3, SLC7A6OS, PRMT7,
ABCC6, ANKRD36C, GCFC2, KDM3A, E2F6, EVI5, DDX1, AATF, SNAP25, HDAC2, MFF, NEURL2, CTSA, NPPB, TRIM44, RMND5A, STX16, PTPRS, ODC1, HES6, LHFPL5, FANCL, UTP11, UBE2Q1, TINF2,
CCDC92B, CPQ, MSL2, ZFYVE27, SAYSD1, HEMK2, HBQ1, GTF3C3, SPOP, HECTD1, DNAJC11, H4C11, DTD2, CEP295, USP14, SPHK1, CCDC83, WDR36, PIK3R3, PGRMC2, SLC25A21, AIP, TIGD1, PNPT1, EIF4E2,
PTPRN, TMEM186, PMM2, IKZF3, TEX14, RPL31, RAD51C, PPP1R3C, NSUN5, CERS6, VGF, ZCCHC7, EPM2A, MNAT1, LATS1, CCDC88A, WDR74, MED23, MTF2, POLDIP3, RANBP2, DNAH14, ZNF337, STMN3, SRRM3,
SLC39A3, PCNA, MTERF1, VWC2L, MRPL3, XYLB, NOC3L, UNC80, BRMS1L, MMP24, PMVK, VRK2, NANP, PLEKHM3, SLC12A5, STAT1, KATNA1, DCPS, RPS6, TCFL5, RFC1, TM9SF1, OSGEPL1, MEIS1, NOP14,
MOB4, GRK4, C10orf88, OGDHL, MRM3, GLOD4, ENOSF1, STAT3, SST, NRL, CCNL1, CASC3, RBM45, HES3, THNSL1, RAD50, LRP6, CHRM4, DNAJC6, NBPF1, RPS7, EXOSC6, ORC4, MBD5, RNF130,
HSPE1-MOB4, HSPE1, HSPD1, SNRPB2, SCGN, WTAP, SOD2, PAQR7, ITPRID2, TRAPPC12, PPP4R3A, NAGK, PRKDC, MCM4, WASHC2C, RPS15A, LRP2BP, ANKRD37, EBAG9, AXIN2, SRP19, PC, CISD1, IPO4, ZSCAN30,
STT3B, MRPL27, EME1, CHGA, AGPS, TBC1D15, ZSWIM7, TTC19, TPH2, THUMPD3, SCFD1, PCNX4, C16orf46, ANK1, CKLF-CMTM1, CKLF, C7orf25, TCAIM, LRRC59, SCAND1, NR1D1, KIAA1958, HSDL2-AS1, PLK1, H4C3,
ACAD9, HS3ST2, HEXA, HDAC4, ZNF593, NTSR2, LUC7L, C1orf232, SLC25A36, LONP1, CATSPERD, ACYP2, CENPA, ESYT3, RPL5, MARCHF4, CYB5R4, NUBP1, LMCD1, DHRS4L2, ANKRD36B, SVOP, HNF4G, SNRPD1, NRSN1,
NUCLEOLIN, LTV1, FAM120B, UBE2D3, PTDSS1, NDUFS7, MTERF3, FAM227B, DTWD1, CISD2, TBC1D13, NUS1, MIPOL1, ZCCHC3, USP37, CNOT9, RNASEH1, EXD1, CHP1, CCNC, VPS29, USP17L20, USP17L18, USP17L11, SCAMP5,
RAD9B, PNPO, DHDDS, BBS1, ASNSD1, ASDURF, GSK3B, ZBTB9, TMX3, ORC2, MSH5, EBPL, CCDC102B, ZNF84, RIOK2, MRPS18C, HELQ, SPAG4, SLBP, RBM18, MRRF, HPCA, KANSL3, SRSF6, PA2G4,
NPRL2, HASPIN, CYB561D2, CFDP1, AKAP11, ZC3H6, TMEM106B, SNF8, FAAH, CDC5L, PSMD3, CTNNB1, CNPY3, SLC35A3, RBM12, POLR3E, POLE4, FUT8, DPP8, CPNE1, CDC50A, PDGFB, LCLAT1, ITFG2, RRP1B,
HSF2BP, HEATR5A, WWOX, SEH1L, GRM1, ABCF1, STK25, GLUL, FAAP20, CDC16, PEX3, MED31, C17orf100, ADAT2, ABCA3, PTCD3, POLR1A, IRF9, USP40, RPL10A, NEU4, TOMM5, DNAJC10, SMIM26, MAPK8,
L3HYPDH, JKAMP, CMTR2, CDK5RAP1, BLOC1S6, ZNF621, PET117, MED15, KAT5, KAT14, VTA1, TMEM209, STK4, PMS1, ORMDL1, NMBR, HEATR3, DOHH, BCKDHB, RSPH3, DDX56, POLR2J3, MXD1, KDM8, ZNF292,
NUFIP2, NUF2, CWC25, CBS, AAR2, TRMT6, PDE1C, MCM8, UBAP2L, SRP54, LAGE3, LTAP1, AP3S2, XKR9, TOLLIP, TNPO1, NHLRC1, MRPL21, LACTB2, IGHMBP2, MIS18BP1, LYPLAL1, FANCF, DIABLO, CDC27,
AARS2, TGFBRAP1, EFCAB13, DBI, C2orf76, TOMM34, SULT6B1, SCAPER, RAMAC, NCOA3, LAPTM4B, ELOVL1, CEBPZOS, TMEM101, PSMD7, NFATC3, MIA2, KIAA1586, EAPP, IFT38, SNRPB, SLC35B3, PTP4A2, PCCB, ANKRD18A,
PAQR4, METTL9, GOLGA3, DHRS2, TCIRG1, NID1, BCL7C, THUMPD1, NUP54, CUTA, TMEM18, PTPN2, THUMPD2, POLR1B, MYH7B, MRPL58, GSS, TMEM45A, TMEM128, MTHFD2, LAMTOR5, DUSP7, ATP5MC2, PKLR, MRPL53,
LRCH3, H4C15, H4C14, COPS7A, ZNF322, TMEM42, SGTA, PSMA6, PDRG1, MMADHC, HNRNPC, FAM177A1, DNAJC3, DCAF10, CBX1, ZNF891, ZNF10, SP2, RPLP1, RPL23, PYURF, PIGY, PIGF, HERC3, GGACT,
DUS2, DDX28, CRIPT, SCAF11, OLA1, EIF3B, ATP5F1E, ZNF644, VPS16, UGGT1, SNRPG, RNF6, POLK, PCED1A, GOPC, ERCC3, CERT1, ZSCAN12, TRPC4AP, PSMD12, KANK1, RTTN, PWP1, PRORP, PPP2R3C,
POGK, NFE2L1, MLH3, AKAP10, USPL1, MRPL17, HMGB1, FRG1, COQ9, CLCN7, CIAPIN1, APMAP, SEC61A1, PSMF1, PNN, NSA2, GJA10, GFM2, DNAH7, DAD1, C19orf53, TVP23C, STARD9, PRR3, COXFA4,
KCTD5, H1-2, GNL1, FANCI, ATP5MF-PTCD1, ATP5MF, TUBGCP3, TMEM217, TBC1D22B, RPS29, RPL27, PSMC5, PGAP2, PCK2, MZT1, LAPTM4A, FTSJ3, CFAP20, C6orf136, BORA, TMEM14B, RPS20, RABGGTA, PHF20, NAGA,
TMEM127, THOC3, RPL22L1, PYGB, PPP1R3D, NDUFB3, HMGN3, FAM217B, HYCC2, COMMD3-BMI1, COMMD3, CIAO1, CEP85, LOC110384692, IPO9, G6PC3, FUS, FRA10AC1, EIF3CL, EIF3C, DDX52, C4B_2, C4B, C4A, C14orf119,
ACIN1, YTHDC1, WDR89, TMEM242, SCOC, RUSF1, KDM1A, GMCL1, GEMIN2, CYP20A1, COPS8, ANKRD13D, ZNF23, YAE1, TTC33, SLC35D1, RIF1, PHOSPHO2, NDUFAF5, MRPL16, LRP10, HCRT, GINS3, GCHFR, FCF1,
ESF1, DCAF11, COX18, CFAP210, AREL1, EXD2, TTC21B, TOB2, SMG1, MBIP, FASTKD1, AKAP9, TUBA1B, SRSF2, RPS3A, MFSD11, ZNF219, TVP23B, TMEM169, SETD6, PECR, MESP2, GMNN, CRB1, CCDC66,
PEX39, ALG10B, WASHC4, VPS52, SNRPE, SF3B5, RSL1D1, RPS18, PRMT2, NT5DC1, NR1H3, NME6, NBN, H2AC4, DHRS4, COQ8A, COG7, CKMT1A, ATP7B, ALG11, ACP2, ABCB1, UBE2I, TMA16, TBL3,
TBCD, PGBD5, NOB1, KIZ, GTF3C4, EXOC2, DRG2, DDX31, CHEK1, THADA, PRRC2B, KCTD13, C5orf15, SURF6, POLR3D, MAZ, MAPK1, MAN2C1, LDAH, ZNF248, TRMO, PSMB2, POLR3B, NCBP2AS2, NCBP2,
MTMR2, MAGEF1, CNTRL, CCNB1, C5, ANO10, ABHD5, ZNF589, TMX4, STEAP1, SF3A3, PPP1R3E, NAA20, MRPS16, HM13, GRPEL2, EXOSC8, AGL, ZSCAN26, ZFP1, TMEM268, TMEM230, SUGP2, PM20D2, PALB2,
NDUFS3, KDM4C, KBTBD4, KAAG1, DCTN5, DCDC2, CCDC43, ARMC6, WDR7, RPN2, PTCD1, NABP1, MROH8, SLC60A2, EEF2K, CPSF4, ATIC, ANKEF1, ALG1, ZNF576, TP53RK, TMEM116, RWDD1, PREPL, NUP205,
IRGQ, GZF1, ERP29, ERI1, DDX19A, DCLRE1C, CAMKMT, YTHDF1, XKR4, SF3B6, RESF1, PARL, FAM228B, DUSP11, CHFR, CEBPZ, CD320, ABT1, UCHL5, RO60, NOL7, MTX2, IDH3B, FBXO4, FAN1,
DHX40, CDK4, BCLAF1, ZNF420, WDR75, TXNDC15, TOM1, TIPIN, DYNLT2, SRSF11, RPL38, NUP35, NOP9, NEK1, MARCHF7, KCNAB2, INTS12, GSTCD, GHDC, ERMARD, DHRS1, CNBP, ZNF548, ZKSCAN8, TOP3B,
RPL13, DYNLRB1, DAXX, CENPW, CCNT1, ADAT1, SMPDL3A, SERINC3, PTCD2, MRPS27, AFF1, ACTR5, ZDHHC7, YAP1, UCKL1, SNU13, RPL37, PTRHD1, MRS2, MOCS3, MITD1, LZTR1, GNPDA2, DPM1, CZIB,
COCH, CENPO, AP1AR, ZNF487, NUDC, CPPED1, COMMD8, CCDC59, ABCB6, WDR35, TRMU, TAF1B, SRSF7, RBM34, POU2F1, LIMS1, KRR1, GOLT1A, FGFBP3, CLCC1, CCDC138, C1D, WDR25, WARS1, TNFAIP1,
TMEM106C, PSMD14, IFT20, FNTA, DLK2, AKAP1, TSEN54, TEFM, SFT2D3, RBM7, OPA1, NDUFAF1, GPN1, GDAP1, ETFA, DIS3L2, CCDC121, CASKIN2, C11orf71, ATP5MC3, WBP2, THAP5, RPS27L, RETREG2, MTIF2,
LSM5, DNAJB9, CNPPD1, CCDC39, FASTKD4, STIP1, PDP2, H3C10, FER, ASNS, SLC35H1, RPS8, RCOR3, PYROXD1, PTPN1, PPA2, PARP4, PABPN1, LSM2, KNOP1, HERPUD1, GTF2A1, BMS1, USP42, UGGT2,
STAM2, HNRNPF, HEXIM2, HEATR5B, HDHD2, GPN2, GPATCH11, CLK1, TBCB, SPAG16, SAR1B, PRPF6, POLR2I, NMT1, HERPUD2, FLRT3, EXOC6B, DEF6, DCAKD, BCL7B, ZNF286A, REXO5, ERI2, CEP83, AFF4,
SHQ1, NFKBIA, IFT172, ETAA1, ENDOV, EIF2B3, CUL5, COA7, ACTR3, ZNFX1, VPS33A, SREK1IP1, SOX6, SLF2, FANCA, CWC27, ZNG1A, C11orf58, AP2B1, UTP18, TPK1, RAE1, PAAF1, MBTD1, FTCDNL1,
EIF2D, COA4, PSMC6, MSH2, ARIH1, ZCWPW2, UQCRC2, TMBIM6, SPG11, RPF2, RABL2B, METTL3, CYCS, RIMOC1, AZI2, AHI1, RNF146, MRPL38, GOT2, GLO1, WAC, TSEN2, TRIM8, MGA, ERLEC1,
DGKD, CFAP410, CIMIP6, ASB3, TIMM23, TBC1D32, PKP4, COMMD2, WDR33, RPSA, POLR2C, NAGPA, INO80C, FBXO48, APLF, TRMT11, MFSD1, MAP4, ALDH7A1, SERPINA11, COX7C, PDCL3, EXOSC3, TTC32, TM2D1,
CFAP36, TWNK, MRPL43, ZKSCAN3, MRE11, ANKRD49, RPA2, PIGW, MYO19, NR2F2, NR2F1, PROX1, MMP7, CLN5

Factor: SOX18 (SRY-box transcription factor 18)
